# indoprofen

Organism: Homo sapiens
Source: DSigDB
Evidence: PubChem bioassay activity

Targets (19):
- STAT1 (signal transducer and activator of transcription 1)
- GLP1R (glucagon like peptide 1 receptor): Potency 6.3096 uM
- RELA (RELA proto-oncogene, NF-kB subunit): EC50 1.518 uM
- NPC1 (NPC intracellular cholesterol transporter 1): Potency 0.0891 uM
- NFKB1 (nuclear factor kappa B subunit 1): EC50 1.518 uM
- ESR1 (estrogen receptor 1): Potency 0.1188 uM; Potency 16.7855 uM; ER Potency (uM) 17.7801 uM
- CYP19A1 (cytochrome P450 family 19 subfamily A member 1)
- ABCB1 (ATP binding cassette subfamily B member 1)
- SENP8 (SUMO peptidase family member, NEDD8 specific)
- SENP6 (SUMO specific peptidase 6)
- SENP7 (SUMO specific peptidase 7)
- SMN2 (survival of motor neuron 2, centromeric): Potency 1.2589 uM
- HTT (huntingtin): Potency 2.2387 uM
- RAB9A (RAB9A, member RAS oncogene family): Potency 0.3162 uM
- HSP90AA1 (heat shock protein 90 alpha family class A member 1)
- CASP3 (caspase 3)
- AHR (aryl hydrocarbon receptor): Potency 0.0596 uM
- CHRM4 (cholinergic receptor muscarinic 4)
- TP53 (tumor protein p53): Potency 10.0 uM
